# Psd2

Organism: Mus musculus
Source: miEAA, miRTarBase mature

microRNAs (5):
mmu-miR-466i-5p mmu-miR-466k mmu-miR-466d-5p mmu-miR-466l-5p mmu-miR-568
